# cell development

Organism: Schizosaccharomyces pombe
Source: Gene Ontology annotations
Aspect: biological process
Evidence codes: IEA electronic annotation

The cellular developmental process in which a specific cell progresses from an immature to a mature state. Cell development start once cell commitment has taken place.

Genes annotated directly (1):
- dlc2 (dynein light chain Dlc2): involved in, IEA

Further genes annotated to more specific terms (49):
syb1, mok12, bgs2, sar1, vps5, mde10, sec9, vps17, meu14, cda1, gas4, aah3, meu10, spo13, psy1, ntp1, spn6, pik3, cam2, npg1, spn5, spo15, mde3, ypt3, isp3,
spo20, dms1, mug27, spo2, hse1, tps1, mok14, sec2, spn7, spo3, spo7, mug65, pit1, mok13, sec8, mug56, vps1301, chs1, rgf2, spn2, cam1, ypt2, spo14, sst4

Identifier: GO:0048468
Parent terms: is a anatomical structure development; is a cellular developmental process; part of cell differentiation
Child terms with annotated genes: ascospore formation (49)
